Curated Gene Ontology annotations of one organism
Evidence codes: EXP inferred from experiment; IMP mutant phenotype

cell outer membrane (cellular component, GO:0009279)
- tsx (Nucleoside-specific channel-forming protein Tsx): located in, EXP PMID:9043137

biological process involved in symbiotic interaction (biological process, GO:0044403)
- groEL (Chaperonin GroEL): involved in, IMP in interaction with taxon 6973 PMID:11333970

Organism: Klebsiella aerogenes KCTC 2190
